Organism: Homo sapiens
Source: Enrichr library BioPlanet 2019
Set type: genes taking part in a curated pathway
Resource: https://tripod.nih.gov/bioplanet/

Genes (9):
- UPP2 (uridine phosphorylase 2)
- DCK (deoxycytidine kinase)
- TYMP (thymidine phosphorylase)
- UPP1 (uridine phosphorylase 1)
- UCK1 (uridine-cytidine kinase 1)
- TK2 (thymidine kinase 2)
- TK1 (thymidine kinase 1)
- UCK2 (uridine-cytidine kinase 2)
- CDA (cytidine deaminase)

Gene set: Pyrimidine salvage reactions
